# Secondary hypertension

Organism: Homo sapiens
Source: DisGeNET, all sources
Class: Disease or Syndrome

Score below 0.1, mostly text-mined (22):
REN, APOL1, AGT, AGTR1, KLK3, ATM, ATP1A1, ATP2B3, CHGA, FAAH, GH1, KCNJ5, MYH9, NOTCH1, SGK1, TAGLN, F2RL3, SLC33A1, RAPGEF5, SH2B2, MIR27B, PGR-AS1

UMLS: C0155616
